# Bronchogenic Carcinoma

Organism: Homo sapiens
Source: Harmonizome dataset DisGeNET Gene-Disease Associations
Set type: disease
Association: gene-disease associations curated from genetic association studies
Measurement: genetic association by data aggregation from genome-wide association and other genetic association studies

Genes (47):
PLAGL2, PSMD2, PSORS1C2, E2F1, CEBPG, AQP3, GSPT1, CDKN1A, BCL2, HPGDS, CYP2D6, EGFR, KRAS, SOD1, CISH, ALB, POMC, GSTT1, ERBB2, APC, ACTB, GSTM1, EIF4G2, GSTP1, VCP,
CHPT1, SLC12A9, GEMIN4, POTEF, AQP5, NAT2, CTSK, XRCC1, TP73, HRAS, TP53, GPX1, FANCD2, GSTM3, DHDDS, MDM2, IL6, TGFB1, AATF, CFDP1, LOX, ARHGAP24

Link: https://www.disgenet.org/browser/0/1/0/C0007121
